Organism: Xenopus tropicalis
Source: Alliance of Genome Resources disease annotations
Evidence codes: IEA electronic annotation

Associated genes (2):
- dync2h1 (dynein, cytoplasmic 2, heavy chain 1): implicated via orthology, IEA based on DYNC2H1 (Hsa), Dync2h1 (Mmu)
- ift80 (intraflagellar transport 80): implicated via orthology, IEA based on Ift80 (Mmu)

Disease: asphyxiating thoracic dystrophy 3
An asphyxiating thoracic dystrophy that has material basis in homozygous or compound heterozygous mutation in the DYNC2H1 gene on chromosome 11q22.
Identifier: DOID:0110087
Synonyms: ATD3; polydactyly with neonatal chondrodystrophy, type 1; polydactyly with neonatal chondrodystrophy, type 3; polydactyly with neonatal chondrodystrophy, type I; polydactyly with neonatal chondrodystrophy, type III; Saldino-Noonan syndrome
Parent terms: is a asphyxiating thoracic dystrophy; is a autosomal recessive disease
